Organism: Dictyostelium discoideum
Source: Gene Ontology annotations
Aspect: cellular component
Evidence codes: IDA direct assay

Genes annotated directly (2):
- dcsA (UDP-glucose:1,4-beta-D-glucan 4-beta-D-glucosyltransferase): is active in, IDA (existence starts and ends during sorocarp stalk development; existence starts and ends during epithelial cell morphogenesis) PMID:21393547
- mhcA (myosin II heavy chain): is active in, IDA (existence overlaps epithelium-like organization; existence overlaps sorocarp stalk development) PMID:22902739

GO term: apical cortex
The region that lies just beneath the plasma membrane on the apical edge of a cell.
Identifier: GO:0045179
Parent terms: is a cell cortex region
